Organism: Homo sapiens
Source: Human Phenotype Ontology gene annotations

Genes with this phenotype in their diseases (1):
- TNFRSF11A (TNF receptor superfamily member 11a): Paget disease of bone 2, early-onset (OMIM:602080, 1/1)

Phenotype: Osteosclerosis of the ulna
Osteosclerosis (increased density related to increased bone mass) of the ulna.
Identifier: HP:0003991
Synonyms: Sclerotic ulna
Parent terms: is a Sclerotic forearm bones; is a Increased density of long bones; is a Abnormal morphology of ulna
